dilated cardiomyopathy 1EE
Rattus norvegicus, Rat Genome Database disease ontology annotations

A dilated cardiomyopathy that has material basis in mutation in the MYH6 gene on chromosome 14q11.2.

Identifier: DOID:0110453
Synonyms: CMD1EE
Parent terms: is a monogenic disease; is a dilated cardiomyopathy
Evidence codes: ISO sequence orthology; ISS sequence or structural similarity

Genes annotated directly (1):
- Myh6 (myosin heavy chain 6): ISO from CTD; ISO from OMIM; ISO from ClinVar PMID:11815426; 1 more
